Set: hsa-miR-1323
Species: Homo sapiens
Database: Harmonizome dataset TargetScan Predicted Conserved microRNA Targets
Description: microRNA 1323. microRNAs (miRNAs) are short (20-24 nt) non-coding RNAs that are involved in post-transcriptional regulation of gene expression in multicellular organisms by affecting both the stability and translation of mRNAs. miRNAs are transcribed by RNA polymerase II as part of capped and polyadenylated primary transcripts (pri-miRNAs) that can be either protein-coding or non-coding. The primary transcript is cleaved by the Drosha ribonuclease III enzyme to produce an approximately 70-nt stem-loop precursor miRNA (pre-miRNA), which is further cleaved by the cytoplasmic Dicer ribonuclease to generate the mature miRNA and antisense miRNA star (miRNA*) products. The mature miRNA is incorporated into a RNA-induced silencing complex (RISC), which recognizes target mRNAs through imperfect base pairing with the miRNA and most commonly results in translational inhibition or destabilization of the target mRNA. The RefSeq represents the predicted microRNA stem-loop. [provided by RefSeq, Sep 2009] (NCBI Entrez Gene Database, 100302255)
Link: http://www.targetscan.org/cgi-bin/targetscan/vert_70/targetscan.cgi?mirg=hsa-miR-1323
Set type: microRNA
Association: target gene-microRNA associations predicted using conserved miRNA seed sequences
Measurement: association by computational motif search

Genes (636):
CASP8AP2, SRI, PTPRG, KDM4C, BRD2, DDX4, DCC, ZNF280C, GAPT, HP1BP3, ANKRD49, SCAF4, SIRAL1, AKAP9, NUP58, TGFBR3, RCC1, CXCL6, IL6, BBOF1, CPB2, YWHAH, ARF6, ZNF473, TEK,
ZNF70, AMMECR1, SLC35F5, RPS27L, JAG1, FGD4, HSPA4L, TEX14, THAP9, PRKACA, MYCN, ST3GAL6, FZD4, COL11A1, PGRMC1, ANK1, BIVM, TSNAX, RIMKLA, TMEM50B, OXSR1, FZD1, ZCCHC3, GLCCI1, ZBTB18,
GRHL2, DNAJB6, ZBTB39, RPE, ZCCHC14, TNFRSF19, GOLGA3, NOVA1, CDH1, PLAG1, ENOPH1, KIAA0408, ATG12, PCSK2, PGAP1, ZNF512, GPM6A, CBX6, PAQR9, ZNF286B, ZNF286A, SUSD3, CDH17, ZBTB33, PARP1,
PAK5, MAT2B, HNRNPA2B1, HPSE2, SRSF3, RYBP, TXLNG, ZBTB44, FAM76A, NUDT21, ALG2, NR2F2, HMGCR, ATL2, SOX15, DERL1, SGMS2, KLF5, TDP2, TMEM248, GLI3, IER3IP1, GPM6B, RER1, ASB7,
MAGEE1, CDYL, CYTH1, SMNDC1, NRF1, BMPR2, GRB2, EXOC5, ILRUN, PNRC1, TRAPPC8, RBBP5, LUZP6, ERICH3, NAV3, SPSB1, ACTR8, SNX10, MTPN, ZBTB43, PTPN9, FKBP4, STRN, USP34, DAB2,
KHDRBS1, OTUD6B, TMEM128, TRAM2, PDS5A, ALG13, CRMP1, HOXD3, SLTM, EFNB1, CGGBP1, ARL6IP1, CTNNBL1, TTC39C, FBXO30, ASCL1, CXADR, ARPP21, UHMK1, HNRNPF, BCLAF3, C6orf141, EIF4G2, KPNA3, BECN1,
TTN, ATP2B1, IKZF4, CCP110, MAGED1, KCTD12, OTUD3, TSLIG3A, MEIOC, HMGN2, PPARGC1B, TOMM20, EEPD1, FLRT2, RAB22A, PRKDC, RBPMS, CIPC, POU2F2, TPD52, SMC6, MEF2D, SRGAP1, CPD, PEX7,
TMPO, FOXK1, DCLK1, GLIS3, DNAJA2, STRN3, MYH10, CYRIA, ITIH4, WDR17, HNRNPC, ZNF831, SLC19A2, PRKAA2, ERH, PIKFYVE, CDK5R1, LRCH1, SLC66A1LP, ATXN7, U2SURP, SERBP1, HHIP, VGF, DENND4B,
PLEKHF2, TLR7, DPP10, GSE1, MVB12B, PRPF38A, RIC3, LINC03122, UVRAG, CPLANE1, EZR, ENY2, PAQR8, F2RL1, HPN, OCLN, MAP10, ANKRD33B, FOXJ3, SPTSSA, TPD52L3, SCN1B, SCAF11, ANK3, TMEM184B,
ZSWIM6, NLN, PKD2, TMEM121, STMN2, SHTN1, ACKR3, YIPF6, ZER1, KTN1, WDR26, PLEK, SREBF1, RBMS1, SUPT16H, RFX2, SF3B3, ANKRD44, BAG2, SURF4, VAMP7, TRABD2A, KMT2D, REST, PDHB,
SORCS3, ZNF217, NBEAL2, MYNN, IREB2, NRG1, CPNE3, JMY, NSD2, ZMYM2, HEG1, PDCD4, PCMTD2, CSNK1D, PLAA, PPP2CA, KMT2C, DLG2, B4GALT6, STC1, RPP14, NUP188, TMEM106B, FRS2, ERAP1,
ZZZ3, AZIN1, ASH1L, GNB4, USP33, FOXR2, PDE7B, PPARA, MAP3K20, ZFHX4, ZNF24, AGGF1, RAD23A, KIAA2013, KDM7A, ERC2, CAMTA1, KMT5A, BHLHE22, HMGN4, ZMAT1, SEC16B, PHF21A, C1orf52, LRRC8B,
SPEN, PIK3R1, DNMT3B, EMSY, TMEM39A, RND2, EPN2, GCLC, CUL2, CWC27, TKT, HMGN5, ATXN7L3B, STT3A, MEX3C, KLF2, FOXN3, PAIP2, ETV5, GLRA3, PAN2, NAPG, ZNF414, TMEM196, DCUN1D5,
ARCN1, SOWAHA, IKZF2, MEF2C, CTTNBP2NL, WNK1, METAP1, PBX1, CYP26B1, ADSS2, PRIMA1, CBX3, ABCB10, PTAR1, SPTSSB, DCAF16, RIF1, OSBPL9, ZDHHC17, IRS1, YY1, OLIG3, PAPOLA, STIM1, WSCD2,
DNAJC3, RRAGD, SLC11A2, TBL1X, CRK, SFRP1, RNPS1, SCAI, METAP2, ANP32E, LRP8, SMIM17, RIPK1, UBR1, NAP1L5, DIO2, CACNA1I, HIPK1, VMA21, GANAB, ANGPTL1, PRUNE1, EARS2, CSRNP3, ABI3BP,
CDC42BPA, SLC25A12, VRTN, ADAMTS17, REEP3, PLPP5, SETD1B, STX16, OSBPL8, SIN3B, FKBP6, PEX5L, CHMP4C, CASZ1, TVP23B, VASP, OXGR1, BCORL1, TBX15, CPNE8, RBBP4, TTPAL, DDX3X, PANK1, PPM1H,
DPYSL3, PCGF3, SLC35D1, KIT, DUSP7, CCNG2, STAG2, ARPP19, TRAF3, CHST2, RCHY1, AGPAT3, SOCS7, SLC2A13, GLIS1, BORCS6, JADE1, SENP1, NEXMIF, LHX2, UBE2K, CNNM4, CLTC, EMX1, SPATS2L,
CASD1, GNG2, GDF11, MMGT1, PRKRIP1, CCM2, DISC1, RAB11A, FAXC, FBXO9, C3orf52, FBXO28, NDC1, CHD6, SUDS3, ZNF362, PELI2, ZNF621, CELF2, SBNO1, CXCL5, VAPB, NACC1, SP8, SLC4A4,
ZKSCAN2, URI1, FLVCR1, PCYT1B, RNF138, CDK12, RPRM, RAB7A, SCN2B, TBC1D8B, C4orf46, ELL2, XRN1, KALRN, RPRD2, DYRK1A, ARHGAP36, HIPK3, LHX1, MOB3B, PHLDA1, PPP3R1, ADCY2, USP7, RANBP10,
MRPL22, ATP6V1C1, TVP23C, HSBP1, GNAT1, SEPTIN2, ZNF148, NRARP, VASH2, USP47, ACVR2B, CYLD, MBNL1, CYYR1, ELOVL7, TLCD5, UBE2W, SCD, CREBRF, PBLD, GID4, NEURL1B, PDCD7, NFIB, ELAVL3,
NUDCD3, DPF1, WDR82, ANKH, PARP16, PEA15, SLC16A12, ATXN3, UTY, NEBL, ARID2, INSR, CCDC149, SCARF2, GMFB, ELOVL4, PRMT8, EEF2K, NAA15, TFRC, EGFR, MTDH, SHOX2, XPR1, INSIG1,
SLC25A53, KLHDC10, PAX6, DACT3, MAPK1, SRSF12, FAM199X, VSTM2L, PARVA, PTEN, FGFR3, MTMR6, TRA2B, SNTB2, DCUN1D3, METTL8, ZNRF1, SPRED1, BACH2, L2HGDH, CPEB2, NFIA, SCAMP1, ZNHIT6, UBE2L3,
RAB6B, RASL10B, KLHL15, SEC62, MTCL3, PRICKLE2, TPM3, STX11, OLA1, ZNF275, BRPF3, TGIF2, FAABTP, ZFAND5, NEDD4L, TNRC6C, LDB3, ADAT2, AP1S3, NSL1, SYT6, FAIM2, NFAT5, PCDH17, SSR1,
EPOP, MBNL3, FAM117B, RAB2A, PHIP, GATAD2A, TLL2, MAF, SV2B, LONRF2, CCNT2, ELMO1, DENND11, WDR37, KCNN3, MIER3, PTGFRN, C21orf91, MED1, TIA1, SYNJ2BP, SMU1, TMTC3, XPO4, VAPA,
FERMT1, AAK1, KPNA4, PTGR3, FOXP2, SLC31A1, ANTXR2, SAMD12, PPARGC1A, DNAL1, HIF1AN, CCSER2, PRR3, ZMAT3, TET3, RALGPS2, ZHX3, ARHGAP31, RUNX1T1, CBX5, PPP6C, RAB3B, CNOT6L, CLOCK, PALM2AKAP2,
ANTXR1, CRX, PPP1R3B, ADAMTS2, LPP, KCMF1, CD47, KCNQ3, ASPNAT, LEPROT, FBXO45
